Gene set: TG(24:0/22:4(7Z,10Z,13Z,16Z)/22:5(4Z,7Z,10Z,13Z,16Z))
Species: Homo sapiens
Database: Harmonizome dataset HMDB Metabolites of Enzymes
Link: http://www.hmdb.ca/metabolites/HMDB47525
Set type: metabolite
Association: protein-metabolite associations by manual literature curation
Measurement: association by literature curation

Genes (34):
- APOA1 (apolipoprotein A1)
- APOA4 (apolipoprotein A4)
- APOA5 (apolipoprotein A5)
- APOB (apolipoprotein B)
- APOC3 (apolipoprotein C3)
- APOE (apolipoprotein E)
- CD36 (CD36 molecule (CD36 blood group))
- CEL (carboxyl ester lipase)
- CES1 (carboxylesterase 1)
- CETP (cholesteryl ester transfer protein)
- CPT1A (carnitine palmitoyltransferase 1A)
- CPT1B (carnitine palmitoyltransferase 1B)
- CPT2 (carnitine palmitoyltransferase 2)
- DGAT1 (diacylglycerol O-acyltransferase 1)
- DGAT2 (diacylglycerol O-acyltransferase 2)
- LIPA (lipase A, lysosomal acid type)
- LIPC (lipase C, hepatic type)
- LIPE (lipase E, hormone sensitive type)
- LIPF (lipase F, gastric type)
- LIPG (lipase G, endothelial type)
- LPL (lipoprotein lipase)
- MGLL (monoglyceride lipase)
- MOGAT1 (monoacylglycerol O-acyltransferase 1)
- MOGAT2 (monoacylglycerol O-acyltransferase 2)
- MOGAT3 (monoacylglycerol O-acyltransferase 3)
- MTTP (microsomal triglyceride transfer protein)
- P4HB (prolyl 4-hydroxylase subunit beta)
- PLB1 (phospholipase B1)
- PNLIP (pancreatic lipase)
- PNLIPRP1 (pancreatic lipase related protein 1)
- PNLIPRP2 (pancreatic lipase related protein 2 (gene/pseudogene))
- PNPLA3 (patatin like domain 3, 1-acylglycerol-3-phosphate O-acyltransferase)
- PNPLA4 (patatin like domain 4, phospholipase and triacylglycerol lipase)
- SLC27A1 (solute carrier family 27 member 1)
